macrophage migration inhibitory factor receptor complex
Rattus norvegicus, Gene Ontology annotations

A protein complex that binds macrophage migration inhibitory factor. Comprises CD74 and CD44 cell surface proteins.

Identifier: GO:0035692
Parent terms: is a signaling receptor complex
Aspect: cellular component
Evidence codes: IBA biological aspect of ancestor; ISO sequence orthology; ISS sequence or structural similarity

Genes annotated directly (2):
- Cd44 (CD44 molecule): part of, IBA; ISO
- Cd74 (CD74 molecule): part of, ISS; ISO
